GO term: L-methionine metabolic process
Species: Caenorhabditis elegans
Database: Gene Ontology annotations
Description: The chemical reactions and pathways involving L-methionine (2-amino-4-(methylthio)butanoic acid), a sulfur-containing, essential amino acid found in peptide linkage in proteins.
Identifier: GO:0006555
Synonyms: methionine metabolism
Parent terms: is a sulfur amino acid metabolic process; is a proteinogenic amino acid metabolic process
Child terms with annotated genes: L-methionine cycle (9); L-methionine biosynthetic process (4)
Aspect: biological process
Evidence codes: IEA electronic annotation

Genes annotated directly (1):
- mthf-1 (putative methylenetetrahydrofolate reductase (NADPH)): involved in, IEA

Further genes annotated to more specific terms (12):
ahcy-1, B0228.7, C01G10.9, F42F12.4, F58H1.3, K07E1.1, metr-1, mtrr-1, nhr-114, T01D1.4, T13G4.4, ZC373.5
